GO term: protein processing
Species: Homo sapiens
Database: Gene Ontology annotations
Description: Any protein maturation process achieved by the cleavage of a peptide bond or bonds within a protein. Protein maturation is the process leading to the attainment of the full functional capacity of a protein.
Identifier: GO:0016485
Synonyms: protein maturation by peptide bond cleavage; protein maturation by peptide bond hydrolysis
Parent terms: is a proteolysis; is a protein maturation
Child terms with annotated genes: activation of plasma proteins involved in acute inflammatory response (1); vacuolar protein processing (1); protein autoprocessing (25); protein splicing (2); zymogen activation (42); mitochondrial protein processing (9); Notch receptor processing, ligand-independent (1); CAAX-box protein processing (3); dibasic protein processing (1); signaling receptor ligand precursor processing (43)
Aspect: biological process
Evidence codes: IBA biological aspect of ancestor; IDA direct assay; IEA electronic annotation; IGI genetic interaction; IMP mutant phenotype; ISS sequence or structural similarity; NAS non-traceable author statement; TAS traceable author statement

Genes annotated directly (53):
- PCSK5 (proprotein convertase subtilisin/kexin type 5): acts upstream of or within, IDA PMID:15606899 | involved in, IDA PMID:8901832
- BACE2 (beta-secretase 2): involved in, IDA PMID:23754390; IBA
- PSEN2 (presenilin 2): involved in, IDA PMID:15274632; IDA (has input APP; has input NOTCH1) PMID:27608597; IEA; IBA
- ADAMTS13 (ADAM metallopeptidase with thrombospondin type 1 motif 13): involved in, TAS PMID:11557746
- DDI2 (DDI proteasomal shuttling factor 2): involved in, IDA PMID:27528193; IMP PMID:27676298
- RBX1 (ring-box 1): involved in, TAS (part of negative regulation of smoothened signaling pathway) PMID:16705181
- SPCS1 (signal peptidase complex subunit 1): involved in, IDA PMID:34388369
- F3 (coagulation factor III, tissue factor): involved in, IDA (occurs in endothelial cell of umbilical vein; part of blood coagulation; has input F10) PMID:24998411
- MIPEP (mitochondrial intermediate peptidase): involved in, TAS PMID:9073519
- AFG3L2 (AFG3 like matrix AAA peptidase subunit 2): involved in, ISS; IEA
- IMMP1L (inner mitochondrial membrane peptidase subunit 1): involved in, NAS PMID:32443488
- APH1A (aph-1A gamma-secretase subunit): involved in, IMP (has input APP) PMID:12297508; IGI with APP, PSEN1 (has input APP) PMID:12763021; IDA PMID:15274632; IDA (has input APP; has input NOTCH1) PMID:27608597; 2 more
- TYSND1 (trypsin like peroxisomal matrix peptidase 1): involved in, IMP PMID:22002062; TAS; IEA; IBA
- CTSS (cathepsin S): involved in, IDA PMID:22864553
- XPNPEP3 (X-prolyl aminopeptidase 3): acts upstream of or within, IMP PMID:20179356
- ACTMAP (actin maturation protease): involved in, IDA PMID:36173861; IEA
- FURIN (furin, paired basic amino acid cleaving enzyme): acts upstream of or within, IDA PMID:15606899 | involved in, IDA PMID:10526337; IDA PMID:10567353; IDA (has input ADAMTS4) PMID:14744861; IMP PMID:15899807; 4 more
- SDE2 (spliceosome associated SDE2): involved in, IDA PMID:27906959
- PCSK6 (proprotein convertase subtilisin/kexin type 6): involved in, IDA PMID:8218226; IDA PMID:9242664; IDA PMID:9738469
- SEC11A (SEC11 homolog A, signal peptidase complex subunit): involved in, IDA PMID:34388369; IEA
- BACE1 (beta-secretase 1): involved in, IDA (has input APP) PMID:10531052; IBA
- ADAMTS3 (ADAM metallopeptidase with thrombospondin type 1 motif 3): involved in, IDA (has input UniProtKB:P05539) PMID:11408482; IDA (has input UniProtKB:P97953) PMID:24552833
- OGT (O-linked N-acetylglucosamine (GlcNAc) transferase): involved in, IMP PMID:28584052
- F7 (coagulation factor VII): involved in, IDA (occurs in endothelial cell of umbilical vein; part of blood coagulation; has input F10) PMID:24998411; IBA
- PCSK4 (proprotein convertase subtilisin/kexin type 4): involved in, IDA PMID:16040806
- ASPRV1 (aspartic peptidase retroviral like 1): involved in, IDA PMID:16098038; IEA
- CASP2 (caspase 2): involved in, IDA PMID:9044836
- ADAM17 (ADAM metallopeptidase domain 17): involved in, IDA (has input APP) PMID:9774383
- ADAM9 (ADAM metallopeptidase domain 9): involved in, IDA (has input APP) PMID:12054541
- PSENEN (presenilin enhancer, gamma-secretase subunit): involved in, IMP PMID:12522139; IMP (has input PSEN1) PMID:12660785; IMP (has input APP; has input PSEN1) PMID:12660785; IGI with APP, PSEN1 (has input APP) PMID:12763021; 2 more
- ECE1 (endothelin converting enzyme 1): involved in, IDA PMID:7805846
- MMP16 (matrix metallopeptidase 16): involved in, TAS (has input RTN4R; occurs in neuron) PMID:21768085; IDA PMID:27229514
- SPCS3 (signal peptidase complex subunit 3): involved in, IDA PMID:34388369
- SPCS2 (signal peptidase complex subunit 2): involved in, IDA PMID:34388369
- METAP2 (methionyl aminopeptidase 2): involved in, IDA PMID:8858118
- ADAM19 (ADAM metallopeptidase domain 19): involved in, IMP (has input APP) PMID:17112471
- PMPCB (peptidase, mitochondrial processing subunit beta): involved in, IDA PMID:22354088; IEA
- PSEN1 (presenilin 1): involved in, IMP (has input APP) PMID:12297508; IGI with APP (has input APP) PMID:12763021; IDA PMID:15274632; IDA (has input APP; has input NOTCH1) PMID:27608597; 2 more
- LONP2 (lon peptidase 2, peroxisomal): involved in, IMP PMID:18281296; IBA; IEA
- MMP14 (matrix metallopeptidase 14): involved in, TAS (has input MMP2) PMID:24970228
- MBTPS1 (membrane bound transcription factor peptidase, site 1): involved in, IDA PMID:34349020
- APH1B (aph-1B gamma-secretase subunit): acts upstream of or within, IDA PMID:12297508 | involved in, IGI with APP, PSEN1 (has input APP) PMID:12763021; IDA (has input APP; has input NOTCH1) PMID:27608597; IEA; IBA
- CASP3 (caspase 3): involved in, IDA (part of execution phase of apoptosis) PMID:33725486; IDA PMID:9334240; ISS; ISS (part of synapse pruning)
- IMMP2L (inner mitochondrial membrane peptidase subunit 2): involved in, NAS PMID:32443488
- PMPCA (peptidase, mitochondrial processing subunit alpha): involved in, IDA PMID:22354088; IMP PMID:25808372; IEA
- PARL (presenilin associated rhomboid like): involved in, IMP PMID:28288130; IBA; IEA
- TMPRSS4 (transmembrane serine protease 4): involved in, IDA PMID:24434139; IBA
- NCSTN (nicastrin): involved in, IMP (has input APP) PMID:12297508; IGI with APP, PSEN1 (has input APP) PMID:12763021; IDA PMID:15274632; IDA (has input APP; has input NOTCH1) PMID:27608597; 2 more
- F12 (coagulation factor XII): involved in, IDA PMID:18725990
- SEC11C (SEC11 homolog C, signal peptidase complex subunit): involved in, IDA PMID:34388369; IEA
- BTRC (beta-transducin repeat containing E3 ubiquitin protein ligase): involved in, IDA (part of negative regulation of smoothened signaling pathway) PMID:16705181
- PCSK7 (proprotein convertase subtilisin/kexin type 7): acts upstream of or within, IDA PMID:15606899 | involved in, IBA
- CTSG (cathepsin G): involved in, IDA PMID:16963625; IDA PMID:22879591; IDA PMID:30804664; IDA PMID:7744748

Genes annotated directly: involved in, IBA (42):
- ATG4A (autophagy related 4A cysteine peptidase)
- ATG4B (autophagy related 4B cysteine peptidase)
- ATG4C (autophagy related 4C cysteine peptidase)
- ATG4D (autophagy related 4D cysteine peptidase)
- BMP1 (bone morphogenetic protein 1)
- CASP1 (caspase 1)
- CFI (complement factor I)
- CPD (carboxypeptidase D)
- CPE (carboxypeptidase E)
- CPM (carboxypeptidase M)
- CPN1 (carboxypeptidase N subunit 1)
- CPZ (carboxypeptidase Z)
- ECE2 (endothelin converting enzyme 2)
- ECEL1 (endothelin converting enzyme like 1)
- EEF1AKMT4-ECE2 (EEF1AKMT4-ECE2 readthrough)
- HPN (hepsin)
- KEL (Kell metallo-endopeptidase (Kell blood group))
- MME (membrane metalloendopeptidase)
- MMEL1 (membrane metalloendopeptidase like 1)
- PHEX (phosphate regulating endopeptidase X-linked)
- PRSS22 (serine protease 22)
- PRSS27 (serine protease 27)
- PRSS41 (serine protease 41)
- PRSS50 (serine protease 50)
- PRSS51 (serine protease 51)
- PRSS55 (serine protease 55)
- PRSS8 (serine protease 8)
- ST14 (ST14 transmembrane serine protease matriptase)
- TLL1 (tolloid like 1)
- TLL2 (tolloid like 2)
- TMPRSS11A (transmembrane serine protease 11A)
- TMPRSS11B (transmembrane serine protease 11B)
- TMPRSS11D (transmembrane serine protease 11D)
- TMPRSS11E (transmembrane serine protease 11E)
- TMPRSS11F (transmembrane serine protease 11F)
- TMPRSS12 (transmembrane serine protease 12)
- TMPRSS13 (transmembrane serine protease 13)
- TMPRSS15 (transmembrane serine protease 15)
- TMPRSS3 (transmembrane serine protease 3)
- TMPRSS5 (transmembrane serine protease 5)
- TMPRSS6 (transmembrane serine protease 6)
- TMPRSS7 (transmembrane serine protease 7)

Genes annotated directly: involved in, ISS (4):
SRGN, PTCH1, ADAM10, CLN3

Genes annotated directly: involved in, IEA (8):
PIK3C3, PCSK2, CASP9, PCSK9, CMA1, PCSK1, MAFB, CASP8

Shown not to apply (1):
- AEBP1 (AE binding protein 1): involved in, IBA

Complexes and other annotated entities (4):
- Coagulation factor VIIa - tissue factor complex: involved in, IDA (occurs in endothelial cell of umbilical vein; part of blood coagulation; has input F10) PMID:24998411
- Mitochondrial inner membrane peptidase complex: involved in, NAS PMID:32443488
- Signal peptidase complex, SEC11A variant: involved in, IDA PMID:34388369
- Signal peptidase complex, SEC11C variant: involved in, IDA PMID:34388369

Further genes annotated to more specific terms (89):
MASP1 PIDD1 SCG5 LGMN F8 GGT1 PLA2G7 PLAT IHH KLK3 MYRF F2 APOH OMA1 KLKB1 PRSS12 RCE1 MBOAT4 ACE CTSH PCSK1N C1RL YIPF5 F10 ACE2
PGK1 MASP2 HPR C1R CTSL SPG7 ATP23 HP HGFAC TMPRSS9 TMPRSS2 PRCP VSIR KLK6 GZMK C1S HJV STOML2 TM2D3 CAPN2 F11 FGG MEP1A DPP4 F9
ENPEP ANPEP BCHE CORIN CASP4 YME1L1 KLK2 FGA HTRA2 CTSZ ATP6AP2 ZMPSTE24 CUZD1 USP17L2 F5 CSTL1 CASP6 REN CPA3 FXN PREP CFD FAM111A THBD SLC30A8
PLAU MYRFL KLK1 DHH SPRTN PRSS3 SLC30A5 PLAUR ERO1B SHH P4HB PISD FGB PARP1
